Organism: Homo sapiens
Source: Harmonizome dataset Pathway Commons Protein-Protein Interactions
Set type: interacting protein
Association: protein-protein associations from low-throughput or high-throughput protein-protein interaction data
Measurement: association by data aggregation

Genes (4):
- PRPH2 (peripherin 2)
- EPN1 (epsin 1)
- ITSN1 (intersectin 1)
- PHGDH (phosphoglycerate dehydrogenase)

Gene set: ROM1
retinal outer segment membrane protein 1. This gene is a member of a photoreceptor-specific gene family and encodes an integral membrane protein found in the photoreceptor disk rim of the eye. This protein can form homodimers or can heterodimerize with another photoreceptor, retinal degeneration slow (RDS). It is essential for disk morphogenesis, and may also function as an adhesion molecule involved in the stabilization and compaction of outer segment disks or in the maintenance of the curvature of the rim. Certain defects in this gene have been associated with the degenerative eye disease retinitis pigmentosa. [provided by RefSeq, Jul 2008] (NCBI Entrez Gene Database, 6094)
Link: http://www.ncbi.nlm.nih.gov/gene/6094
